phosphatidylinositol-3,5-bisphosphate 3-phosphatase activity
Caenorhabditis elegans, Gene Ontology annotations

Catalysis of the reaction: 1-phosphatidyl-1D-myo-inositol 3,5-bisphosphate + H2O = 1-phosphatidyl-1D-myo-inositol 5-phosphate + phosphate + 2 H+.

Identifier: GO:0052629
Parent terms: is a phosphatidylinositol-3,5-bisphosphate phosphatase activity
Aspect: molecular function
Evidence codes: EXP inferred from experiment; IBA biological aspect of ancestor; IDA direct assay; IEA electronic annotation; ISS sequence or structural similarity

Genes annotated directly (3):
- mtm-6 (Phosphatidylinositol-3,5-bisphosphate 3-phosphatase MTMR6;phosphatidylinositol-3,5-bisphosphate 3-phosphatase): enables, IEA; ISS
- mtm-3 (Phosphatidylinositol-3,5-bisphosphate 3-phosphatase MTMR3): enables, EXP PMID:18393358; IDA PMID:25124690; IEA; ISS
- mtm-1 (Phosphatidylinositol-3,5-bisphosphate 3-phosphatase mtm-1): enables, IDA PMID:21490059; IEA; IBA
